E2F7 (E2F transcription factor 7)
Homo sapiens, ChEA3 tissue library, all tissues

Content: genes co-expressed with the factor in samples of this tissue

Co-expressed genes (300):
CCNO, DNAI3, KIF24, CDC20B, DTL, MELK, ECT2, DEPDC1, BHMT, MKI67, CDK1, NCAPG, DNA2, KIF23, TOP2A, ATAD2, KIFC1, NCAPG2, TPX2, PRC1, SMC4, KIF11, TMPO, ARHGAP11A, C6orf118,
RRM1, FANCI, ANLN, MCM4, NUP155, IQGAP3, SSRP1, ASPM, PLK4, TCF19, NCAPH, SMC2, CSE1L, KIF4A, CEP55, NCAPD2, SHCBP1, CCNA2, CDCA2, RRM2, RACGAP1, ZNF367, NSD2, TUBA1B, INCENP,
LMNB2, BUB1B, KIF15, COL13A1, KIF2C, SPAG5, CDCA5, PSIP1, ERCC6L, NUSAP1, KPNB1, ZNF146, PRKDC, FBXO5, DIAPH3, FOXM1, PTPRK, CKAP5, CIP2A, FEN1, CDC6, HNRNPF, KIF20A, IPO7, PTGES3,
EXO1, NT5E, DEK, TUBB, HJURP, BRCA1, PAICS, NUP205, NEMP1, BLM, PSMD2, EPHA2, PKM, GINS1, HMGA1, MCM7, STIL, WDHD1, RAD51AP1, CFAP126, CDC25C, CDC20, MASTL, ENO1, ZWINT,
ATP5MC1P4, CDC7, G3BP1, TICRR, MCIDAS, LRRC59, MCM10, MCM3, FOSL1, IARS1, IPO5, CTNNAL1, ORC1, CKAP2L, RFWD3, SKA3, HNRNPU, LMNB1, SLC25A3P1, XPO1, HASPIN, MAD2L1, KIF14, CCT6A, RFC5,
ESPL1, POLA1, AURKB, PMAIP1, NUP153, CCT5, CCNB2, MCM2, RAI14, NUF2, CHEK1, SUPT16H, SRPK1, SLC20A1, RFC3, DNMBP, NCAPD3, TEAD1, E2F1, KIF27, CIT, XPOT, TTC29, TARS1, CENPU,
CENPI, RUMY4, CDC25A, TNFRSF10B, DHFR, CENPF, EIF4G1, KIF20B, CLIC4, SMC1A, PBK, GAPDH, BCAR3, ICMT, RAD18, GARS1, PCNA, CCNB1, NUP188, USP1, RHOQP1, BRCA2, VCP, BUB1, CALU,
PGAM1, CDK2, GTSE1, HNRNPC, GMNN, TYMS, ITGA3, POGLUT3, PSAT1, NONO, DDX21, SACK1D, ILF3, PTBP1, XRCC5, CENPQ, DHX9, CCDC14, HMGA2, CCND1, SRSF1, PLK1, SLC38A1, ASCC3, RAD54L,
TSR1, PRPF8, CEP152, EIF3A, SLC7A1, RFC4, E2F8, SNRPGP4, KNTC1, POC1A, RAN, TPM4, UTP20, CCNF, FOXN2, CTPS1, CLSPN, ETF1, PTPN11, CHML, SPAG6, CENPN, PDIA4, BIRC5, CDCA8,
AGPAT5, LARP4, CDCA7L, ITGB1, HEATR1, TOPBP1, FRMD6, PPM1G, TK1, PTPN14, ATAD5, STIP1, SPDL1, SYNCRIP, WDR5, PPIA, CENPO, CANX, RCC2, POLE, KHSRP, HDGF, HSPD1, EZH2, CKS1B,
RRP1B, NUCKS1, EIF3B, HNRNPA2B1, CAPN2, SHMT2, SAE1, CNOT1, MYOF, CCT8, TNPO1, SF3B3, NOLC1, CAD, VANGL1, DONSON, UBE2T, HMGB3, FANCD2, CHAF1A, NDC1, PGK1, GNG12, SACS, TNFRSF12A,
TTK, FAM86JP, BTG3, TFDP1, TPI1, MTHFD1, CBX5, EPRS1, EFHC1, HELLS, NPM1, DSCC1, SERBP1, ACLY, GTF3C4, NEK2, HSPA8, BUB3, BTBD17, NAA50, CKAP2, URB2, PARPBP, FAM111B, KPNA2
